microRNA set: cytoplasmic microtubule organization
Species: Homo sapiens
Database: miEAA, miRPathDB GO Biological process mature

microRNAs (6):
hsa-miR-5787, hsa-miR-153-3p, hsa-miR-199b-5p, hsa-miR-199a-5p, hsa-miR-4505, hsa-miR-452-5p
